dopamine transporter deficiency syndrome
Rattus norvegicus, Rat Genome Database disease ontology annotations

A movement disease characterized by parkinsonism-dystonia including tremor, progressive bradykinesia, and dystonic posturing that has material basis in mutation in the SLC6A3 gene on chromosome 5p15.33.

Identifier: DOID:0070487
Synonyms: DTDS; Parkinsonism-Dystonia, Infantile; PKDYS
Parent terms: is a autosomal genetic disease; is a Parkinson's disease; is a dystonia
Child terms with annotated genes: classic dopamine transporter deficiency syndrome (1); infantile parkinsonism-dystonia 2 (2); Parkinsonism-Dystonia, Childhood-Onset, 3 (1)
Evidence codes: ISO sequence orthology

Genes annotated directly (2):
- Slc6a3 (solute carrier family 6 member 3): ISO from ClinVar PMID:10762168; ISO from CTD PMID:27555326
- Drd1 (dopamine receptor D1): ISO from ClinVar PMID:25741868

Further genes annotated to more specific terms (3):
- Gata1 (GATA binding protein 1)
- Slc18a2 (solute carrier family 18 member A2)
- Wars2 (tryptophanyl tRNA synthetase 2 (mitochondrial))
